Compound: PINACIDIL
Species: Homo sapiens
Database: Probes & Drugs

Targets (11):
- KCNJ11 (potassium inwardly rectifying channel subfamily J member 11): opener; biochemical pActivity 6.5; drug target
- BLM (BLM RecQ like helicase): biochemical pActivity 5.45
- PMP22 (peripheral myelin protein 22): biochemical pActivity 4.02
- CYP3A4 (cytochrome P450 family 3 subfamily A member 4): biochemical pActivity 5.5
- NPSR1 (neuropeptide S receptor 1): biochemical pActivity 5.3
- KCNJ8 (potassium inwardly rectifying channel subfamily J member 8): agonist
- AMPC: biochemical pActivity 6.45
- ABCC9 (ATP binding cassette subfamily C member 9): opener; biochemical pActivity 6.5; drug target
- ALDH1A1 (aldehyde dehydrogenase 1 family member A1): biochemical pActivity 4.45
- LMNA (lamin A/C): biochemical pActivity 5.9
- GLA (galactosidase alpha): biochemical pActivity 5.5
